response to UV-B
Drosophila melanogaster, Gene Ontology annotations

Any process that results in a change in state or activity of a cell or an organism (in terms of movement, secretion, enzyme production, gene expression, etc.) as a result of a UV-B radiation stimulus. UV-B radiation (UV-B light) spans the wavelengths 280 to 315 nm.

Identifier: GO:0010224
Synonyms: response to medium wave ultraviolet light stimulus; response to medium wave ultraviolet radiation stimulus; response to UV-B light stimulus; response to UV-B radiation stimulus; response to UVB light stimulus; response to UVB radiation stimulus
Parent terms: is a response to UV
Aspect: biological process
Evidence codes: IMP mutant phenotype

Genes annotated directly (1):
- mrn (marionette): involved in, IMP PMID:17339330
